ergosterol biosynthesis
Saccharomyces cerevisiae, YeastCyc, ConsensusPathDB

Genes (5):
- ERG2 (C-8 sterol isomerase ERG2)
- ERG3 (C-5 sterol desaturase)
- ERG4 (delta(24(24(1)))-sterol reductase)
- ERG5 (C-22 sterol desaturase)
- ERG6 (sterol 24-C-methyltransferase)
